Set: Papular urticaria
Species: Homo sapiens
Database: Enrichr library Rare Diseases AutoRIF Gene Lists
Set type: genes associated with a disease
Resource: https://amp.pharm.mssm.edu/geneshot/

Genes (21):
AFP, BTK, C3, CAD, CAPS, CAPS2, CD4, CD63, CD68, CD69, CD83, CD86, COIL, DDT, IL10, IL4, INS, ITCH, KDR, POMC, RHO
